microRNA set: POLRMT
Species: Homo sapiens
Database: miEAA, NPInter mature

microRNAs (2):
- hsa-miR-30b-3p
- hsa-miR-30e-3p
